FG syndrome
Rattus norvegicus, Alliance of Genome Resources disease annotations

A syndrome characterized by retardation, hyperactivity, hypotonia, broad thumbs, big first toes and a characteristic facial appearance including macrocephaly and has an X-linked recessive inheritance pattern.

Identifier: DOID:14711
Synonyms: FGS; Keller syndrome; OKS; Opitz-Kaveggia syndrome
Parent terms: is a X-linked recessive disease; is a imperforate anus; is a syndrome; is a Constipation; is a Agenesis of Corpus Callosum; is a Muscle Hypotonia; is a X-Linked Intellectual Developmental Disorders
Evidence codes: IEA electronic annotation

Associated genes (2):
- Med12 (mediator complex subunit 12): implicated via orthology, IEA based on MED12 (Hsa)
- Cask (calcium/calmodulin dependent serine protein kinase): implicated via orthology, IEA based on CASK (Hsa)
